Transcription factor: SOX18 (SRY-box transcription factor 18)
Species: Homo sapiens
Database: ChEA3 tissue library, innate immunity
Content: genes co-expressed with the factor in samples of this tissue

Co-expressed genes (300):
TLX1, KLRG2, TCF15, CPNE7, SAPCD2, MAGEA4, CTC-360G5.8, ACTL8, LAMC3, MAGEA5P, KCNG3, NPW, EPHA8, NEFH, MRPL50P2, SDHDP2, NT5DC2, ABC7-42404400C24.1, JAG2, CBS, PACSIN3, RP5-877J2.1, RP11-137J7.3, RP11-433O3.1, SP7,
GLP1R, MEIOB, RP11-1012A1.7, LDHAP7, NPM1P10, SHE, SYT15, UBE2SP1, HMGN2P15, RPL13P, PFAS, RP11-331F4.1, PGA5, KIF26A, B4GALNT3, NEFHP1, LRRC4, CDH5, RPL23AP6, OR7E39P, GNPNAT1, RP13-1032I1.10, TMEM52, IGF2BP1, RHOT1P3,
SNRPEP4, DUSP9, POLR3G, EMILIN3, RPL23AP29, MYBBP1A, COMMD3-BMI1, EIF5A, NEUROG3, CLUH, CHRD, PSMC4, RP3-323K23.3, MDM2, TRAP1, DNAAF3, RPS7P9, RP13-444K19.1, RP11-384C12.1, RPSAP70, MYC, SLC22A31, AC021021.1, MEIOSIN, THPO,
SACK1B, PDCL3P3, PRRX2, LRPPRC, TEAD4, ABCC4, TDRD10, E2F2, RPL36AP55, DNAAF5, RP11-831H9.11, SNRPFP1, SLC7A2, RAC3, AKR7A3, RP5-1121H13.1, OR1F1, TTLL12, HSPA8, HNRNPUP1, TRIM71, EPCAM, DHFR, NOLC1, AHCY,
PYCR1, SEMA3G, NOC2L, EEF1A1P5, RP11-432M8.19, SCN5A, FERMT1, GSPT1, TERT, ATAD3A, PIERCE1, MAGEA2B, FASN, KREMEN2, ODC1, HSP90AB2P, PTGER3, POLR1A, SIGLEC12, PGA4, HSPE1P3, IPO4, AC019129.1, TSLIG3A, RPL12P38,
KB-1396H2.2, LMNB2, IGF2BP3, EEF1A2, IPO7, SENP3, STK25, ERCC2, GCNT1, NPM1P45, PLD6, EEF2, ALDH18A1, PSME3, HAPLN4, PAICS, RPP25, RPS2, MTHFD1L, LIN28B, PARP1P1, RPL19P11, RPS23P2, CKS1BP3, PRPF19,
EIF3B, TNNC1, NR2F6, PLK1, RP11-419N10.5, NPM1P48, SORD, CDC25A, DDX21, CPOX, C1QBP, FKBP4, CCDC86, MGAM2, TRIM28, PLEKHH1, MAPK12, PDIA3, PA2G4, MTCO1P14, RTN4RL1, EIF4G1, HNRNPAB, COA7, SERTM2,
PDCD11, CD70, PRMT5, VDAC1, CABLES1, RP11-700P18.1, DNAJC11, PALD1, B9D1, ELAC2, NDC1, RPL23AP20, RCC1, LRFN1, ANAPC1, SORD2P, TPT1P8, HNRNPA1P57, GART, GUCY1A1, ZC3HAV1L, WDR3, PPIAL4D, NOP14, OSTCP4,
RP11-643N23.1, TUFM, NOC3L, DHX33, RP5-862P8.2, CXCL9, TMEM201, INTS13, ZSWIM5P2, RPS15AP17, SASH1, SOCS2P1, KHSRP, RP11-395M19.1, CCT6A, FKBP1A, RCC2, CARM1, RP11-713H12.1, NPM1P31, PSMD3, RPL23AP48, RP11-83M16.3, EEF1A1P34, PRPF8,
FAM81A, MRPS27, CACNG6, FGFR4, PTGFRN, RP11-1042B17.1, RP11-889L3.4, MRPL30, ADRB1, CLPX, URB1, RPL14, TRAF7, NEK2P2, SRM, CCT7, SCO1, PIEZO1, RAB3IL1, CSE1L, NPM3, RANP1, RPL27AP8, CRYBA2, BMI1,
CCDC8, ALG1L7P, NAT2, MTHFD1, BOP1, CARNMT1, GEMIN5, RXRA, RP4-777G9.1, RP11-95P9.1, RP11-815J4.7, CAPRIN1, EIF3C, WDR5, BX255923.2, CCNE1, ZNF887P, GAPDHP71, GOT2, ARHGEF16, SLC38A5, TSPAN15, RANGAP1, MCCC2, TWNK,
RP11-757O6.4, C12orf56, RPL17P25, NID1, IPO5, CHCHD4, SUGCT, TSR1, MRPS2, GDI2, RP11-424C20.2, TCOF1, CFAP97, SLC35F2, MRPL4, ACTB, LRP5, WDR36, SAPCD2P1, CS, PPP5C, GUF1, SLC25A23, H2AX, CTC-444N24.9
